delayed onset of mitotic DNA replication initiation
Schizosaccharomyces pombe, PomBase single-locus phenotype annotations

A cellular process phenotype observed in the vegetative growth phase of the life cycle in which the initiation of nuclear DNA replication begins later than normal.

Identifier: FYPO:0006031
Synonyms: delayed mitotic DNA replication initiation; delayed onset of DNA replication initiation during mitotic cell cycle; delayed onset of DNA replication initiation during vegetative growth
Parent terms: is a abnormal mitotic DNA replication initiation
Child terms with annotated genes: delayed onset of mitotic DNA replication initiation from early origin (1)

Genes whose perturbation gives this phenotype (5):
- cdc2 (cyclin-dependent protein kinase Cdk1/Cdc2): cdc2-1w (amino_acid_mutation, Not assayed or wild type, Other) PMID:872890
- pcn1 (DNA polymerase delta processivity factor): pcn1-K164R (amino_acid_mutation, Not assayed or wild type, Other) PMID:28481910
- rhp18 (postreplication repair E3 ubiquitin-protein ligase): rhp18delta (deletion, Other) PMID:28481910
- rum1 (CDK inhibitor Rum1): rum1+ (wild_type, Overexpression, Flow cytometry data) PMID:7883794
- wee1 (protein kinase Wee1): wee1-50 (amino_acid_mutation, Not assayed or wild type, Other) PMID:872890; wee1-50 (amino_acid_mutation, Not assayed or wild type, Particle size and count assay) PMID:1165770

Further genes annotated to more specific terms (1):
- rif1 (telomere length regulator Rif1)
